Organism: Drosophila melanogaster
Source: Alliance of Genome Resources curated wild-type expression

Genes expressed here (2):
- Ir8a (Ionotropic receptor 8a): (adult stage, in situ reporter) PMID:25412082
- Ir75a (Ionotropic receptor 75a): (adult stage, in situ reporter) PMID:21940430

Structure: adult olfactory receptor neuron Ir75a
Adult olfactory receptor neuron that expresses the Ionotropic receptor (Ir) 75a and the co-receptor Ir8a (Benton et al., 2025). It innervates antennal glomerulus DP1l bilaterally (Silbering et al., 2011; Kaur et al., 2019). Its dendrite transduces signals from antennal coeloconic sensillum ac2 (Benton et al., 2009). It responds to carboxylic acids (Benton et al., 2025). It develops from an Nab precursor (Benton et al., 2025). There are around 12 of these cells on each side (Benton et al., 2025).
Identifier: FBbt:00110013
Synonyms: ionotropic receptor neuron Ir75a; Ir75a ac2; ORN (Dp1l); ORN ac2A; ORN ac2X; ORN Ir75a
Parent terms: is a antennal olfactory receptor neuron of coeloconic sensillum; is a bilateral antennal lobe receptor neuron
